# eye morphogenesis

Organism: Sus scrofa
Source: Gene Ontology annotations
Aspect: biological process
Evidence codes: IEA electronic annotation

The process in which the anatomical structures of the eye are generated and organized.

Genes annotated directly (2):
- COL5A1 (collagen type V alpha 1 chain): involved in, IEA
- NIPBL (NIPBL cohesin loading factor): involved in, IEA

Further genes annotated to more specific terms (49):
- TDRD7 (tudor domain containing 7)
- ATF4 (activating transcription factor 4)
- SAMD7 (sterile alpha motif domain containing 7)
- EFEMP1 (EGF containing fibulin extracellular matrix protein 1)
- SOX9 (SRY-box transcription factor 9)
- MFAP2 (microfibril associated protein 2)
- DZANK1 (double zinc ribbon and ankyrin repeat domains 1)
- NRL (neural retina leucine zipper)
- SIX3 (SIX homeobox 3)
- RP1
- EPHA2 (EPH receptor A2)
- MEGF11 (multiple EGF like domains 11)
- TWIST1 (twist family bHLH transcription factor 1)
- HIPK1 (homeodomain interacting protein kinase 1)
- CRB2 (crumbs cell polarity complex component 2)
- FBN2 (fibrillin 2)
- TENM3 (teneurin transmembrane protein 3)
- CRB1 (crumbs cell polarity complex component 1)
- PHACTR4 (phosphatase and actin regulator 4)
- STRA6 (signaling receptor and transporter of retinol STRA6)
- TFAP2B (transcription factor AP-2 beta)
- FBN1 (fibrillin 1)
- TSPAN12 (tetraspanin 12)
- PROM1 (prominin 1)
- SOX4 (SRY-box transcription factor 4)
- MFAP5 (microfibril associated protein 5)
- FOXE3 (forkhead box E3)
- LHX1 (LIM homeobox 1)
- TH (tyrosine hydroxylase)
- STAT3 (signal transducer and activator of transcription 3)
- FOXL2 (forkhead box L2)
- C5H12orf57 (chromosome 5 C12orf57 homolog)
- PITX3 (paired like homeodomain 3)
- HIPK2 (homeodomain interacting protein kinase 2)
- FOXF2 (forkhead box F2)
- PROX2 (prospero homeobox 2)
- ZHX2 (zinc fingers and homeoboxes 2)
- SOX12 (SRY-box transcription factor 12)
- PTF1A (pancreas associated transcription factor 1a)
- RBP4 (retinol binding protein 4)
- SOX11 (SRY-box transcription factor 11)
- PTPRM (protein tyrosine phosphatase receptor type M)
- LCTL (lactase like)
- DLL1 (delta like canonical Notch ligand 1)
- RDH13 (retinol dehydrogenase 13)
- PROX1 (prospero homeobox 1)
- RS1 (retinoschisin 1)
- PITX2 (paired like homeodomain 2)
- LRP5 (LDL receptor related protein 5)

Identifier: GO:0048592
Parent terms: is a sensory organ morphogenesis; part of eye development
Child terms with annotated genes: eye photoreceptor cell differentiation (10); embryonic eye morphogenesis (16); post-embryonic eye morphogenesis (2); camera-type eye morphogenesis (41)
